Gene group: Sulfide-quinone oxioreductases (SQOR)
Species: Drosophila melanogaster
Database: FlyBase gene groups
Identifier: FBgg0001705
Parent terms: subgroup of Sulfur oxidoreductases, quinone as acceptor (OXRSQ)

Members (1):
- Sqor (Sulfide quinone oxidoreductase)
